Gene set: Conn's syndrome
Species: Homo sapiens
Database: Enrichr library Jensen DISEASES
Set type: genes associated with a disease
Resource: http://diseases.jensenlab.org/

Genes (20):
ACE, ARMC5, ASPH, ATP1A1, ATP1A4, ATP2B3, CACNA1D, CACNA1H, CYP11B1, CYP11B2, CYP17A1, HSD11B2, KCNJ5, KCNK9, KLK4, LAMTOR5, NR3C2, POMC, REN, XK
